Organism: Homo sapiens
Source: Harmonizome dataset DGIdb Drug Targets 2026
Set type: drug
Association: protein-drug associations by data aggregation and curation
Measurement: association by data aggregation

Genes (30):
- BRDT (bromodomain testis associated)
- KAT2B (lysine acetyltransferase 2B)
- BRD3 (bromodomain containing 3)
- PBRM1 (polybromo 1)
- BRD2 (bromodomain containing 2)
- CREBBP (CREB binding lysine acetyltransferase)
- TSPO (translocator protein)
- GABRR3 (gamma-aminobutyric acid type A receptor subunit rho3)
- GABRR2 (gamma-aminobutyric acid type A receptor subunit rho2)
- GABRR1 (gamma-aminobutyric acid type A receptor subunit rho1)
- GABRQ (gamma-aminobutyric acid type A receptor subunit theta)
- GABRE (gamma-aminobutyric acid type A receptor subunit epsilon)
- GABRG1 (gamma-aminobutyric acid type A receptor subunit gamma1)
- GABRD (gamma-aminobutyric acid type A receptor subunit delta)
- GABRB3 (gamma-aminobutyric acid type A receptor subunit beta3)
- GABRB1 (gamma-aminobutyric acid type A receptor subunit beta1)
- GABRG2 (gamma-aminobutyric acid type A receptor subunit gamma2)
- GABRP (gamma-aminobutyric acid type A receptor subunit pi)
- GABRA3 (gamma-aminobutyric acid type A receptor subunit alpha3)
- GABRB2 (gamma-aminobutyric acid type A receptor subunit beta2)
- GABRA2 (gamma-aminobutyric acid type A receptor subunit alpha2)
- GABRA5 (gamma-aminobutyric acid type A receptor subunit alpha5)
- GABRG3 (gamma-aminobutyric acid type A receptor subunit gamma3)
- BRD4 (bromodomain containing 4)
- GABRA1 (gamma-aminobutyric acid type A receptor subunit alpha1)
- GABRA4 (gamma-aminobutyric acid type A receptor subunit alpha4)
- GABRA6 (gamma-aminobutyric acid type A receptor subunit alpha6)
- CYP3A5 (cytochrome P450 family 3 subfamily A member 5)
- BAZ2B (bromodomain adjacent to zinc finger domain 2B)
- CYP3A4 (cytochrome P450 family 3 subfamily A member 4)

Set: TRIAZOLAM
A triazolobenzodiazepine that has formula C17H12Cl2N4. (Chemical Entities of Biological Interest Ontology, CHEBI_9674)
Link: https://dgidb.org/results?searchType=drug&searchTerms=TRIAZOLAM
